# abnormal actin cytoskeleton organization during cellular response to pheromone

Organism: Schizosaccharomyces pombe
Source: PomBase single-locus phenotype annotations

A cellular process phenotype in which actin cytoskeleton organization is abnormal during a cellular response to pheromone.

Genes whose perturbation gives this phenotype (2):
- ras1 (GTPase Ras1): ras1-val17 (amino_acid_mutation, Not assayed or wild type, microscopy) PMID:24147005; ras1-Q66L (amino_acid_mutation, Not assayed or wild type, microscopy) PMID:24147005
- gap1 (GTPase-activating protein Gap1): gap1delta (deletion, microscopy) PMID:24147005

Identifier: FYPO:0006540
Synonyms: abnormal actin cytoskeleton organisation during cellular response to pheromone
Parent terms: is a abnormal actin cytoskeleton organization
